# ZNF492 (zinc finger protein 492)

Organism: Homo sapiens
Source: ChEA3 tissue library, all tissues
Content: genes co-expressed with the factor in samples of this tissue

Co-expressed genes (300):
PCDHB1, TCF23, AC156455.2, ZBTB8B, RP11-307A17.2, RHBDL2, AC016712.1, ZNF665, C2orf92, MORN3, GABPB2, FGF22, PGBD4, RP11-586D19.1, AP4S1, RAD51D, ZNF774, TRIM73, MPV17L, AP006285.1, AP006285.2, TAF8, ZNF793, ZNF829, OLA1P3,
ZNF70, YWHAQP5, E2F3P2, OLA1P2, SAG, ZNF572, FAM221A, CRPPA, ZNF99, CRX, TSLIG3C, PPP5D1P, PDE6A, CA5A, RFTN1P1, ZNF674, TVP23C, ZNF713, IGHVII-20-3, C4orf36, MTFMT, PCDHA4, RP11-153M7.3, ZKSCAN3, NIFKP4,
KB-1980E6.2, OPRD1, RP11-229P13.2, USHBP1, ZNF891, IZUMO2, ZDHHC15, SPC25, SEC14L6, RPL21P135, FBXO48, GLB1L3, HNRNPA1P54, RSKR, EPHA10, C1orf167, DHFR2, GEMIN6, CTC-281F24.3, ZNF843, ZNF557, ZNF66, ELOCP33, CCNB3P1, RP1L1,
SFXN2, RP11-624J6.2, KCNMB1, RP11-566K19.12, SLC25A16, POLN, RP11-648O15.1, PKD1L2, RP11-15G8.1, ZNF527, ZBTB8A, ZNF383, LRRC57, RP5-1000K24.2, ZC3H12D, ZNF347, KCNG4, NUGGC, CTD-2542C24.2, LRRC36, GPR83, MPLKIP, NPFFR1, RP1-292B18.1, DMC1,
MTHFD2P1, SLC35E3, RP11-111M22.2, RP11-551L14.4, SPMIP8, AFMID, ZNF154, ZNG1F, TLCD2, PDCD6IPP2, CNR2, ZNF835, CFAP97D1, CCDC150, RP11-420B22.2, SFI1, OR7D2, HCAR1, ZNF556, LIN7B, CTD-2521M24.4, MCF2L2, FAAP24, BTBD7P1, PCDHA9,
RP11-696L21.2, RPS6KA5, SLC9A4, CEACAM22P, NCMAP, CATSPERG, PDZD7, CIBAR1P2, AC110926.4, SLC36A2, XKR9, RP11-2I17.1, ZBTB25, MKRN9P, F2RL3, NOTO, ZNF26, ADRA1A, ZNF716, IDO2, RP1-296G17.3, PTGES3L, RP11-153I24.5, KIAA1210, TMEM266,
RP11-286N22.8, CYSLTR1, TRIM72, SHOX, DAND5, ZNF506, AMD1P4, TMEM213, HERC2P5, RP11-583F2.1, CDKL1, HAMP, ATP6V0A2, RPLP0P2, SEPTIN14, IFT22, INO80C, CARF, ZNF100, ZNF320, CSPG4P12, OPA3, GSTO2, EFCAB12, AFG2A,
HINFP, CMB9-22P13.1, RP11-455G16.1, MTND4P30, ALG14, SPIRE2, C6orf141, CCDC122, CA14, LHFPL5, ABC7-42404400C24.1, FAM9C, ZNF568, AC073065.3, TCEANC2, TMEM116, WNT9B, C9orf85, GTF2IRD2, ABHD1, KCNA7, XPNPEP3, ZNF382, HYKK, BASP1P1,
KLHL33, TSPAN10, AL354828.2, RP11-44D5.1, STRC, RHD, RAD52, CABP4, DLEU1, C2orf81, HSCB, TMEM236, CEP112, SCRG1, DFFB, ABC7-42418200C9.1, TMEM170A, DISP2, RAD51C, HELB, AL353898.1, PCDHGA8, RP11-382D8.5, HERC2P8, RP11-515E23.1,
OR7E94P, ODAPH, FAM227A, SNRNP35, SLC5A5, FBXO27, BCAS4, GINS4, SHISA9, AP003068.18, ZYG11A, RP11-183G22.1, YAF2, ZNF850, GRK7, DHODH, ATP1A4, RP11-226E21.4, WTIP, PACRGL, ACOXL, CNBD2, PLA2G4C, TMEM134, RILPL1,
RPS6P20, AARD, AC074019.2, ZNF726, RSRC1, STK32A, ZNF570, CATIP, ORC4, CMC2, RP11-208P4.1, RP11-58E21.1, HYPK, C5AR2, PEX26, MBD5, RASGRP3, TOGARAM2, ZNF785, UBOX5, ZNF273, MOGAT3, ABHD18, ZNF675, TMPRSS11BNL,
MANSC1, GUSBP5, CCDC27, SLIRP-OT1, UNGP1, INMT, GPR82, AC012454.4, CHAF1B, CYP3A43, EPB41L4A, DRC8, BNIP3P37, ASB18, LRMDA, MARVELD2, ADAMTS8, RNFT2, BNIP3P28, ZNF101, CDKL5, CYB5R5, OPHN1, UBTFL11, KIF6
